Organism: Homo sapiens
Source: Enrichr library Rare Diseases GeneRIF Gene Lists
Set type: genes associated with a disease
Resource: https://www.ncbi.nlm.nih.gov/gene/about-generif

Genes (117):
- ACKR2 (atypical chemokine receptor 2)
- AKT1 (AKT serine/threonine kinase 1)
- CASP8 (caspase 8)
- CCL2 (C-C motif chemokine ligand 2)
- CCL5 (C-C motif chemokine ligand 5)
- CCR2 (C-C motif chemokine receptor 2)
- CCR5 (C-C motif chemokine receptor 5)
- CCR6 (C-C motif chemokine receptor 6)
- CCR7 (C-C motif chemokine receptor 7)
- CD14 (CD14 molecule)
- CD27 (CD27 molecule)
- CD274 (CD274 molecule)
- CD28 (CD28 molecule)
- CD4 (CD4 molecule)
- CD40 (CD40 molecule)
- CD40LG (CD40 ligand)
- CFLAR (CASP8 and FADD like apoptosis regulator)
- CX3CL1 (C-X3-C motif chemokine ligand 1)
- CX3CR1 (C-X3-C motif chemokine receptor 1)
- CXCL10 (C-X-C motif chemokine ligand 10)
- CXCL12 (C-X-C motif chemokine ligand 12)
- CXCL8 (C-X-C motif chemokine ligand 8)
- CXCR2 (C-X-C motif chemokine receptor 2)
- CXCR3 (C-X-C motif chemokine receptor 3)
- CXCR4 (C-X-C motif chemokine receptor 4)
- EGFR (epidermal growth factor receptor)
- EPO (erythropoietin)
- EPOR (erythropoietin receptor)
- FAS (Fas cell surface death receptor)
- FASLG (Fas ligand)
- FOXP3 (forkhead box P3)
- GRK2 (G protein-coupled receptor kinase 2)
- ICOS (inducible T cell costimulator)
- IFNAR1 (interferon alpha and beta receptor subunit 1)
- IFNG (interferon gamma)
- IFNGR1 (interferon gamma receptor 1)
- IFNGR2 (interferon gamma receptor 2)
- IKBKG (inhibitor of nuclear factor kappa B kinase regulatory subunit gamma)
- IL10 (interleukin 10)
- IL10RA (interleukin 10 receptor subunit alpha)
- IL12RB1 (interleukin 12 receptor subunit beta 1)
- IL13 (interleukin 13)
- IL17A (interleukin 17A)
- IL17RA (interleukin 17 receptor A)
- IL18 (interleukin 18)
- IL1A (interleukin 1 alpha)
- IL1B (interleukin 1 beta)
- IL1R1 (interleukin 1 receptor type 1)
- IL1RN (interleukin 1 receptor antagonist)
- IL2 (interleukin 2)
- IL21 (interleukin 21)
- IL21R (interleukin 21 receptor)
- IL22 (interleukin 22)
- IL23A (interleukin 23 subunit alpha)
- IL27 (interleukin 27)
- IL2RA (interleukin 2 receptor subunit alpha)
- IL2RG (interleukin 2 receptor subunit gamma)
- IL33 (interleukin 33)
- IL33R (interleukin 33 receptor)
- IL4 (interleukin 4)
- IL6 (interleukin 6)
- IL6R (interleukin 6 receptor)
- IL6ST (interleukin 6 cytokine family signal transducer)
- IL7 (interleukin 7)
- IL7R (interleukin 7 receptor)
- IRAK4 (interleukin 1 receptor associated kinase 4)
- KIT (KIT proto-oncogene, receptor tyrosine kinase)
- MIF (macrophage migration inhibitory factor)
- MYD88 (MYD88 innate immune signal transduction adaptor)
- NFATC1 (nuclear factor of activated T cells 1)
- NFKB1 (nuclear factor kappa B subunit 1)
- NLRP3 (NLR family pyrin domain containing 3)
- NOD2 (nucleotide binding oligomerization domain containing 2)
- PTEN (phosphatase and tensin homolog)
- PTGS2 (prostaglandin-endoperoxide synthase 2)
- PTH (parathyroid hormone)
- PTPN11 (protein tyrosine phosphatase non-receptor type 11)
- PTPN6 (protein tyrosine phosphatase non-receptor type 6)
- RELA (RELA proto-oncogene, NF-kB subunit)
- RIPK1 (receptor interacting serine/threonine kinase 1)
- SDHB (succinate dehydrogenase complex iron sulfur subunit B)
- SERPINA1 (serpin family A member 1)
- SMAD4 (SMAD family member 4)
- SPI1 (Spi-1 proto-oncogene)
- STAT1 (signal transducer and activator of transcription 1)
- STAT3 (signal transducer and activator of transcription 3)
- STAT5B (signal transducer and activator of transcription 5B)
- STAT6 (signal transducer and activator of transcription 6)
- TGFB1 (transforming growth factor beta 1)
- TGFBR1 (transforming growth factor beta receptor 1)
- TGFBR2 (transforming growth factor beta receptor 2)
- TGFBR3 (transforming growth factor beta receptor 3)
- TLR1 (toll like receptor 1)
- TLR2 (toll like receptor 2)
- TLR3 (toll like receptor 3)
- TLR4 (toll like receptor 4)
- TLR7 (toll like receptor 7)
- TLR9 (toll like receptor 9)
- TNF (tumor necrosis factor)
- TNFRSF10A (TNF receptor superfamily member 10a)
- TNFRSF10B (TNF receptor superfamily member 10b)
- TNFRSF11B (TNF receptor superfamily member 11b)
- TNFRSF12A (TNF receptor superfamily member 12A)
- TNFRSF13B (TNF receptor superfamily member 13B)
- TNFRSF13C (TNF receptor superfamily member 13C)
- TNFRSF1A (TNF receptor superfamily member 1A)
- TNFRSF1B (TNF receptor superfamily member 1B)
- TNFRSF4 (TNF receptor superfamily member 4)
- TNFSF10 (TNF superfamily member 10)
- TNFSF11 (TNF superfamily member 11)
- TNFSF13B (TNF superfamily member 13b)
- TP53 (tumor protein p53)
- TRAF2 (TNF receptor associated factor 2)
- TRAF3 (TNF receptor associated factor 3)
- TRAF6 (TNF receptor associated factor 6)
- TRG (T cell receptor gamma locus)
- VDR (vitamin D receptor)

Gene list: Cytokine receptor deficiency
